GO term: termination of RNA polymerase III transcription
Species: Saccharomyces cerevisiae S288C
Database: Gene Ontology annotations
Description: A transcription termination process that completes the production of a primary RNA polymerase II transcript. RNA polymerase III has an intrinsic ability to terminate transcription upon incorporation of at least 4 contiguous U residues.
Identifier: GO:0006386
Synonyms: RNA polymerase III transcription termination; transcription termination from Pol III promoter; transcription termination from RNA polymerase III promoter
Parent terms: is a DNA-templated transcription termination; part of transcription by RNA polymerase III
Aspect: biological process
Evidence codes: IBA biological aspect of ancestor; IDA direct assay; IEA electronic annotation; IMP mutant phenotype

Genes annotated directly (18):
- RET1 (DNA-directed RNA polymerase III core subunit RET1): involved in, IDA PMID:16362040; IEA
- RPB10 (DNA-directed RNA polymerase core subunit RPB10): involved in, IDA PMID:16362040
- RPB5 (DNA-directed RNA polymerase core subunit RPB5): involved in, IDA PMID:16362040
- RPB8 (DNA-directed RNA polymerase core subunit RPB8): involved in, IDA PMID:16362040
- RPC10 (DNA-directed RNA polymerase core subunit RPC10): involved in, IDA PMID:16362040
- RPC11 (DNA-directed RNA polymerase III core subunit RPC11): involved in, IDA PMID:16362040; IMP PMID:9869639; IBA; IEA
- RPC17 (DNA-directed RNA polymerase III subunit RPC17): involved in, IDA PMID:16362040
- RPC19 (DNA-directed RNA polymerase core subunit RPC19): involved in, IDA PMID:16362040
- RPC25 (DNA-directed RNA polymerase III subunit RPC25): involved in, IDA PMID:16362040
- RPC31 (DNA-directed RNA polymerase III subunit C31): involved in, IDA PMID:16362040
- RPC34 (DNA-directed RNA polymerase III subunit C34): involved in, IDA PMID:16362040; IEA
- RPC37 (DNA-directed RNA polymerase III subunit C37): involved in, IDA PMID:16362040
- RPC40 (DNA-directed RNA polymerase core subunit RPC40): involved in, IDA PMID:16362040
- RPC53 (DNA-directed RNA polymerase III subunit C53): involved in, IDA PMID:16362040
- RPC82 (DNA-directed RNA polymerase III subunit C82): involved in, IDA PMID:16362040
- RPO26 (DNA-directed RNA polymerase core subunit RPO26): involved in, IDA PMID:16362040
- RPO31 (DNA-directed RNA polymerase III core subunit RPO31): involved in, IDA PMID:16362040
- SEN1 (DNA/RNA helicase SEN1): involved in, IDA PMID:35857496

Complexes and other annotated entities (1):
- DNA-directed RNA polymerase III complex: involved in, IDA PMID:16362040
